GO term: site of double-strand break
Species: Schizosaccharomyces pombe
Database: Gene Ontology annotations
Description: A region of a chromosome at which a DNA double-strand break has occurred. DNA damage signaling and repair proteins accumulate at the lesion to respond to the damage and repair the DNA to form a continuous DNA helix.
Identifier: GO:0035861
Synonyms: site of DSB
Parent terms: is a site of DNA damage
Aspect: cellular component
Evidence codes: EXP inferred from experiment; IBA biological aspect of ancestor; IDA direct assay; IEA electronic annotation

Genes annotated directly (59):
- ast1 (XP-G family protein ast1): is active in, IDA PMID:23211746
- brc1 (BRCT domain protein Brc1): is active in, IDA (existence overlaps DNA damage response) PMID:20094029; IDA PMID:23628481
- cdc23 (MCM-associated protein Mcm10): is active in, IDA PMID:23628481
- cdc24 (DNA replication protein Cdc24): is active in, IDA PMID:23628481; IDA PMID:27729451
- chk1 (protein kinase Chk1): is active in, IDA PMID:22792081; IBA
- chl1 (ATP-dependent DNA helicase Chl1): is active in, IDA PMID:23628481
- crb2 (DNA repair protein): is active in, IDA PMID:20679485; IDA PMID:23628481
- ctp1 (CtIP family endonuclease): is active in, IDA PMID:17936710; IDA PMID:19804755
- dbl1 (protein Dbl1): is active in, IDA PMID:23628481
- dbl2 (DNA recombination protein Dbl2): is active in, IDA PMID:23628481; IBA
- dbl3 (uncharacterized protein): is active in, IDA PMID:23628481
- dbl4 (ubiquitin-protein ligase): is active in, IDA PMID:23628481
- dbl5 (ubiquitin-protein ligase E3 Dbl5): is active in, IDA PMID:23628481
- dbl6 (protein Dbl6): is active in, IDA PMID:23628481
- dbl7 (protein dbl7): is active in, IDA PMID:23628481 | located in, IEA
- dbl8 (ATP-dependent RNA helicase Dbl8): is active in, IDA PMID:23628481
- ddb1 (protein Ddb1): is active in, IDA PMID:27098497; IBA
- dna2 (DNA replication endonuclease-helicase Dna2): is active in, IDA PMID:23628481; IDA PMID:27729451 | located in, IEA
- eso1 (mitotic cohesin N-acetyltransferase/DNA polymerase eta Eso1 fusion protein): is active in, IDA PMID:23628481; IBA
- exo1 (exonuclease I Exo1): is active in, IDA PMID:23211746
- fml1 (ATP-dependent 3' to 5' DNA helicase): is active in, IDA PMID:23628481
- hrq1 (RecQ type DNA helicase Hrq1): is active in, IDA (existence overlaps DNA damage response) PMID:22064477
- htb1 (histone H2B Htb1): is active in, IDA PMID:27098497
- hus1 (checkpoint clamp complex protein Hus1): is active in, IDA PMID:23628481; IBA
- mdb1 (BRCT domain protein Mdb1): is active in, IDA PMID:24806815; IBA
- mre11 (Mre11 nuclease): is active in, IDA PMID:17936710; IDA PMID:19804755; IDA PMID:21931565; IDA PMID:23080121; 2 more
- msh3 (DNA mismatch repair protein): is active in, IDA PMID:23628481
- mst1 (histone acetyltransferase, KAT5 family Mst1): is active in, IDA PMID:33723569
- nbs1 (Mre11 complex BRCT domain subunit Nbs1): is active in, IDA PMID:19804755
- pcn1 (DNA polymerase delta processivity factor): is active in, IDA (existence overlaps cellular response to ionizing radiation) PMID:12930957
- pfh1 (DNA repair and recombination protein): is active in, IDA PMID:18725402; IDA PMID:23628481
- pku70 (Ku domain protein Pku70): is active in, IDA PMID:21931565
- pli1 (SUMO E3 ligase Pli1): is active in, IDA PMID:23628481
- pol1 (DNA-directed DNA polymerase alpha catalytic subunit POL1): is active in, IDA PMID:23628481
- rad1 (checkpoint clamp complex protein Rad1): is active in, IDA PMID:23628481
- rad2 (FEN-1 endonuclease Rad2): is active in, IDA PMID:23211746
- rad4 (BRCT domain protein Rad4): is active in, IDA PMID:23628481
- rad50 (DNA repair protein Rad50): is active in, IDA PMID:29851556
- rad51 (RecA family recombinase RAD51): is active in, IDA (existence overlaps mitotic G2 phase; existence overlaps cellular response to ionizing radiation) PMID:12023299; IDA (existence overlaps cellular response to hydroxyurea) PMID:18180284
- rad52 (DNA recombination mediator Rad52 (previously Rad22)): is active in, IDA (coincident with SO:0001789) PMID:10956666; IDA (existence overlaps cellular response to hydroxyurea) PMID:18180284; IDA PMID:20679485; IDA PMID:23628481; 1 more
- rad54 (DNA repair protein): is active in, IDA PMID:23628481
- rad55 (DNA recombination mediator, RecA family ATPase Rad55/Rhp55): is active in, IDA PMID:23628481
- rad57 (DNA recombination mediator, RecA family ATPase Rad57/Rhp57): is active in, IDA PMID:23628481
- rad8 (ATP-dependent chromatin remodeller/ubiquitin-protein ligase E3 Rad8): is active in, IDA PMID:23628481
- rad9 (checkpoint clamp complex protein Rad9): is active in, IDA (existence overlaps cellular response to ionizing radiation) PMID:12930957
- rec12 (DNA topoisomerase type II (DSB-forming) Rec12/Spo11): is active in, IDA PMID:17722984; IDA PMID:19023408; IDA PMID:19752195
- rev1 (deoxycytidyl transferase Rev1): is active in, IDA PMID:23628481; IBA
- rfp1 (SUMO-targeted ubiquitin-protein ligase subunit Rfp1): is active in, IDA PMID:23628481
- rqh1 (RecQ type DNA helicase Rqh1): is active in, IDA (existence overlaps mitotic G2 phase; existence overlaps cellular response to ionizing radiation) PMID:12023299
- rrp1 (ATP-dependent DNA helicase): is active in, IDA (existence overlaps cellular response to methyl methanesulfonate) PMID:19185548
- sad1 (protein Sad1): is active in, IDA (existence overlaps mitotic S phase; existence overlaps mitotic G2 phase) PMID:24943839
- saw1 (DNA recombination protein Saw1): is active in, IDA PMID:23628481
- sfr1 (DNA recombination mediator Sfr1): is active in, IDA PMID:23628481; EXP (existence overlaps meiotic prophase I) PMID:39174851
- ssb1 (DNA replication factor A subunit Ssb1): is active in, IDA PMID:21931565; IDA PMID:23628481
- ssb2 (single-stranded DNA-binding protein Ssb2): is active in, IDA PMID:23628481; IBA
- ssb3 (DNA replication factor A subunit Ssb3): is active in, IDA PMID:20885790; IDA PMID:23628481; IBA
- swi10 (DNA repair endonuclease non-catalytic (ERCC1) subunit Swi10): is active in, IDA PMID:23628481
- top3 (DNA topoisomerase III): is active in, IDA (existence overlaps mitotic G2 phase; existence overlaps cellular response to ionizing radiation) PMID:12023299; IDA PMID:23628481
- wdr70 (WD repeat-containing protein): is active in, IDA PMID:27098497; IBA

Genes annotated directly: is active in, IBA (4):
- smc6 (Smc5-6 complex SMC P-loop ATPase subunit Smc6)
- rad17 (RFC-like checkpoint protein Rad17)
- rti1 (DNA repair and recombination protein)
- uap2 (U2 snRNP-associated protein Uap2)

Shown not to apply (2):
- hhp1 (serine/threonine protein kinase (CK1 family) Hhp1): is active in, IDA PMID:39387272
- hhp2 (serine/threonine protein kinase (CK1 family) Hhp2): is active in, IDA PMID:39387272
